Compounds and their targets, DGIdb
Organism: Homo sapiens

PIPECURONIUM: CHRNA2 (TEND, TTD, TdgClinicalTrial)
MIVACURIUM: CHRNA2 (TEND, TTD, TdgClinicalTrial); BCHE (FDA, PharmGKB); CHRM2 (TEND, TdgClinicalTrial)
METOCURINE: CHRNA2 (TEND, TdgClinicalTrial)
DOXACURIUM: CHRNA2 (TEND, TdgClinicalTrial); CHRM2 (TEND, TdgClinicalTrial)
GANTACURIUM: CHRNA2 (TdgClinicalTrial)
3-(DIMETHYLAMINO)BUTYL 3-PHENYLPROPYLCARBAMATE: CHRNA3 (DTC)
3-(DIMETHYLAMINO)BUTYL 4-CYANOPHENYL(METHYL)CARBAMATE: CHRNA3 (DTC)
Opium alkaloids and derivatives: CHRNA3 (PharmGKB)
[3H]CYTISINE: CHRNA3 (agonist; GuideToPharmacology); CHRNA2 (agonist; GuideToPharmacology); CHRNA4 (agonist; GuideToPharmacology)
TRIMETHAPHAN CAMSYLATE: CHRNA3 (inhibitor; ChEMBL); CHRNB4 (inhibitor; ChEMBL)
α-CONOTOXIN AUIB: CHRNA3 (inhibitor; GuideToPharmacology)
α-CONOTOXIN PNIA: CHRNA3 (inhibitor; GuideToPharmacology); CHRNA5 (inhibitor; GuideToPharmacology)
α-CONOTOXIN TXIA: CHRNA3 (inhibitor; GuideToPharmacology); CHRNA5 (inhibitor; GuideToPharmacology)
TRIDMAC: CHRNA4 (TTD)
BMS-954561: CHRNA4 (TTD)
NIC-002: CHRNA4 (TTD)
A-85380: CHRNA4 (TTD)
ATG002: CHRNA4 (TTD)
GANTACURIUM CHLORIDE: CHRNA4 (TTD)
RPI-MN: CHRNA4 (TTD)
ND-0801: CHRNA4 (TTD)
RPI-78M injectable: CHRNA4 (TTD)
PANCURONIUM: CHRNA4 (TTD); CHRNA2 (TEND, TdgClinicalTrial); CHRNA1 (inhibitor; GuideToPharmacology)
TC-2403-12: CHRNA4 (TdgClinicalTrial); CHRNB2 (TdgClinicalTrial)
TC-2696: CHRNA4 (TdgClinicalTrial); CHRNB2 (TdgClinicalTrial)
AZD1446: CHRNA4 (agonist; ChEMBL); CHRNB2 (agonist; ChEMBL)
SOFINICLINE: CHRNA4 (agonist; ChEMBL); CHRNB2 (agonist; ChEMBL)
DIANICLINE: CHRNA4 (agonist; ChEMBL); CHRNB2 (agonist; ChEMBL)
ALTINICLINE: CHRNA4 (agonist; ChEMBL); CHRNB2 (agonist; ChEMBL)
RIVANICLINE: CHRNA4 (agonist; GuideToPharmacology)
TC-2559: CHRNA4 (agonist; GuideToPharmacology)
NS1738: CHRNA4 (blocker; GuideToPharmacology); CHRNA3 (blocker; GuideToPharmacology); CHRNA7 (modulator; GuideToPharmacology)
DEXMECAMYLAMINE: CHRNA4 (inhibitor; ChEMBL, TdgClinicalTrial); CHRNB2 (inhibitor; ChEMBL, TTD, TdgClinicalTrial)
NS9283: CHRNA4 (modulator; GuideToPharmacology)
combination nicotine replacement therapy: CHRNA5 (PharmGKB)
α-CONOTOXIN-GIC: CHRNA5 (inhibitor; GuideToPharmacology); CHRNA3 (inhibitor; GuideToPharmacology)
α-CONOTOXIN MII [H9A, L15A]: CHRNA6 (inhibitor; GuideToPharmacology)
α-CONOTOXIN PIA: CHRNA6 (inhibitor; GuideToPharmacology)
[125I]α-CONOTOXIN MII: CHRNA6 (inhibitor; GuideToPharmacology)
α-CONOTOXIN MII: CHRNA6 (inhibitor; GuideToPharmacology); CHRNA5 (inhibitor; GuideToPharmacology); CHRNA3 (inhibitor; GuideToPharmacology)
